# Neuropathic spinal arthropathy

Organism: Homo sapiens
Source: Human Phenotype Ontology gene annotations

A progressive disorder of vertebral joint degeneration that occurs in the setting of any condition characterized by decreased afferent innervation, involving loss of deep pain and proprioceptive sensation in the vertebral column. Patients most commonly present with symptoms of lower back pain, sitting imbalance, progressive spinal deformity (usually kyphosis), and an audible clicking sound on changing postures.

Genes with this phenotype in their diseases (13):
- SNX14 (sorting nexin 14): Intellectual disability-coarse face-macrocephaly-cerebellar hypotrophy syndrome (ORPHA:397709, occasional)
- LARGE1 (LARGE xylosyl- and glucuronyltransferase 1): Congenital muscular dystrophy with intellectual disability (ORPHA:370968, occasional)
- MGME1 (mitochondrial genome maintenance exonuclease 1): mitochondrial DNA depletion syndrome 11 (OMIM:615084); Progressive external ophthalmoplegia-myopathy-emaciation syndrome (ORPHA:352447, frequent)
- GMPPB (GDP-mannose pyrophosphorylase B): Congenital muscular dystrophy with intellectual disability (ORPHA:370968, occasional)
- SH3TC2 (SH3 domain and tetratricopeptide repeats 2): Charcot-Marie-Tooth disease type 4C (ORPHA:99949, frequent)
- FKRP (fukutin related protein): Congenital muscular dystrophy with intellectual disability (ORPHA:370968, occasional)
- GDAP1 (ganglioside induced differentiation associated protein 1): Charcot-Marie-Tooth disease, axonal, with vocal cord paresis, autosomal recessive (OMIM:607706, 3/9); Charcot-Marie-Tooth disease type 4A (ORPHA:99948, occasional)
- POMT1 (protein O-mannosyltransferase 1): Congenital muscular dystrophy with intellectual disability (ORPHA:370968, occasional)
- GNE (glucosamine (UDP-N-acetyl)-2-epimerase/N-acetylmannosamine kinase): Sialuria (ORPHA:3166, very frequent)
- EBP (EBP cholestenol delta-isomerase): X-linked dominant chondrodysplasia punctata (ORPHA:35173, occasional)
- EXT2 (exostosin glycosyltransferase 2): Multiple osteochondromas (ORPHA:321, very rare)
- POMT2 (protein O-mannosyltransferase 2): Congenital muscular dystrophy with intellectual disability (ORPHA:370968, occasional)
- EXT1 (exostosin glycosyltransferase 1): Multiple osteochondromas (ORPHA:321, very rare)

Identifier: HP:0008443
Synonyms: Charcot spinal arthropathy; Spinal deformities; Spinal neuroarthropathy
Parent terms: is a Abnormality of the vertebral column
